Gene list: regulation of transcription, DNA-templated (GO:0006355)
Species: Caenorhabditis elegans
Database: WormEnrichr library Coexpression Predicted GO Biological Process 2018
Set type: genes predicted for the term from their co-expression with genes already linked to it

Genes (48):
alg-2, asd-1, bra-1, cam-1, cbp-1, cdc-25.2, cdl-1, ceh-20, cfz-2, chd-3, cnt-2, coh-1, daf-19, dpy-27, ebax-1, epg-7, eya-1, fox-1, gei-4, gldi-4, hel-1, hlh-2, hmg-1.2, ldb-1, let-418,
let-526, lin-66, lsy-2, mab-20, mec-8, nrde-3, pbrm-1, pha-4, pkn-1, rabr-1, sax-3, sdc-1, sdn-1, sex-1, sms-2, sorf-1, spat-3, swan-1, tam-1, tbx-2, tsp-21, ubc-3, unc-84
